# FBXO32

Organism: Homo sapiens
Source: miEAA, NPInter mature

microRNAs (5):
- hsa-miR-3529-5p
- hsa-miR-379-3p
- hsa-miR-4458
- hsa-miR-4500
- hsa-miR-98-5p
